Organism: Drosophila melanogaster
Source: FlyEnrichr library GO Molecular Function 2018
Set type: genes annotated to a Gene Ontology molecular function

Genes (13):
- AANATL3 (Arylalkylamine N-acetyltransferase-like 3)
- mof (males absent on the first)
- CG4210 (uncharacterized protein)
- AgmNAT (Agmatine N-acetyltransferase)
- CG17375 (uncharacterized protein)
- AANATL5 (Arylalkylamine N-acetyltransferase-like 5)
- l(1)G0020 (lethal (1) G0020)
- AANATL2 (Arylalkylamine N-acetyltransferase-like 2)
- AANATL6 (Arylalkylamine N-acetyltransferase-like 6)
- Gbp2 (Growth-blocking peptide 2)
- CG31493 (uncharacterized protein)
- san (separation anxiety)
- Gnpnat (Glucosamine-phosphate N-acetyltransferase)

Gene set: N-acetyltransferase activity (GO:0008080)
